Organism: Homo sapiens
Source: DisGeNET, all sources
Class: Neoplastic Process

Score below 0.1, mostly text-mined (15):
CSF1, CSF1R, BCL2, CASP3, MMP1, MMP9, RNR2, NTRK1, TNFRSF11B, SPP1, TNF, TNFSF11, TNFRSF11A, CD163, MOAP1

Disease: Pigmented villonodular synovitis
UMLS: C0039106
